Organism: Homo sapiens
Source: Harmonizome dataset Phosphosite Textmining Biological Term Annotations
Set type: biological term
Association: protein-biological term associations by occurrence of biological term in abstracts of publications describing phosphosite on protein
Measurement: association by text-mining

Genes (101):
- GLRA3 (glycine receptor alpha 3)
- SNCA (synuclein alpha)
- GABRB3 (gamma-aminobutyric acid type A receptor subunit beta3)
- KCNH2 (potassium voltage-gated channel subfamily H member 2)
- STAT3 (signal transducer and activator of transcription 3)
- NPY1R (neuropeptide Y receptor Y1)
- RGS16 (regulator of G protein signaling 16)
- RASGRF1 (Ras protein specific guanine nucleotide releasing factor 1)
- PPP1CA (protein phosphatase 1 catalytic subunit alpha)
- MAPK1 (mitogen-activated protein kinase 1)
- SRC (SRC proto-oncogene, non-receptor tyrosine kinase)
- ADAM17 (ADAM metallopeptidase domain 17)
- ADCY6 (adenylate cyclase 6)
- GRIN2B (glutamate ionotropic receptor NMDA type subunit 2B)
- HGS (hepatocyte growth factor-regulated tyrosine kinase substrate)
- SGK1 (serum/glucocorticoid regulated kinase 1)
- AKT1 (AKT serine/threonine kinase 1)
- ABCC9 (ATP binding cassette subfamily C member 9)
- RPS6KA1 (ribosomal protein S6 kinase A1)
- TLR5 (toll like receptor 5)
- PDCL (phosducin like)
- EGFR (epidermal growth factor receptor)
- CRHR1 (corticotropin releasing hormone receptor 1)
- AVPR2 (arginine vasopressin receptor 2)
- KCNJ8 (potassium inwardly rectifying channel subfamily J member 8)
- INSR (insulin receptor)
- CACNA1D (calcium voltage-gated channel subunit alpha1 D)
- JUN (Jun proto-oncogene, AP-1 transcription factor subunit)
- PTPN11 (protein tyrosine phosphatase non-receptor type 11)
- PFKFB2 (6-phosphofructo-2-kinase/fructose-2,6-biphosphatase 2)
- PTPN1 (protein tyrosine phosphatase non-receptor type 1)
- AGTR1 (angiotensin II receptor type 1)
- NDRG1 (N-myc downstream regulated 1)
- MTOR (mechanistic target of rapamycin kinase)
- CTTN (cortactin)
- ATXN1 (ataxin 1)
- ACADVL (acyl-CoA dehydrogenase very long chain)
- SIK1 (salt inducible kinase 1)
- PRPH (peripherin)
- MYOCD (myocardin)
- TLR4 (toll like receptor 4)
- OPRL1 (opioid related nociceptin receptor 1)
- KCND3 (potassium voltage-gated channel subfamily D member 3)
- FANCA (FA complementation group A)
- VASP (vasodilator stimulated phosphoprotein)
- GSK3B (glycogen synthase kinase 3 beta)
- CACNA1C (calcium voltage-gated channel subunit alpha1 C)
- OPN4 (opsin 4)
- TPH2 (tryptophan hydroxylase 2)
- ERBB2 (erb-b2 receptor tyrosine kinase 2)
- RASGRP2 (RAS guanyl releasing protein 2)
- TBXA2R (thromboxane A2 receptor)
- GRIK2 (glutamate ionotropic receptor kainate type subunit 2)
- ARRB1 (arrestin beta 1)
- WNK4 (WNK lysine deficient protein kinase 4)
- ADRB2 (adrenoceptor beta 2)
- SIK2 (salt inducible kinase 2)
- PTH1R (parathyroid hormone 1 receptor)
- KCNK2 (potassium two pore domain channel subfamily K member 2)
- YAP1 (Yes1 associated transcriptional regulator)
- KCNJ1 (potassium inwardly rectifying channel subfamily J member 1)
- ADD2 (adducin 2)
- TBC1D4 (TBC1 domain family member 4)
- MAPK14 (mitogen-activated protein kinase 14)
- CAMK2A (calcium/calmodulin dependent protein kinase II alpha)
- KCNJ11 (potassium inwardly rectifying channel subfamily J member 11)
- TRPV1 (transient receptor potential cation channel subfamily V member 1)
- DCK (deoxycytidine kinase)
- P2RX3 (purinergic receptor P2X 3)
- ADD1 (adducin 1)
- PTPN12 (protein tyrosine phosphatase non-receptor type 12)
- PGAP3 (post-GPI attachment to proteins phospholipase 3)
- SNPH (syntaphilin)
- RPS6 (ribosomal protein S6)
- HCN4 (hyperpolarization activated cyclic nucleotide gated potassium channel 4)
- GLRB (glycine receptor beta)
- OPRM1 (opioid receptor mu 1)
- NOS2 (nitric oxide synthase 2)
- GSK3A (glycogen synthase kinase 3 alpha)
- KCNJ4 (potassium inwardly rectifying channel subfamily J member 4)
- PDPK1 (3-phosphoinositide dependent protein kinase 1)
- TRPC3 (transient receptor potential cation channel subfamily C member 3)
- ADCY2 (adenylate cyclase 2)
- GABRB1 (gamma-aminobutyric acid type A receptor subunit beta1)
- EEF2K (eukaryotic elongation factor 2 kinase)
- PRKCZ (protein kinase C zeta)
- IQGAP2 (IQ motif containing GTPase activating protein 2)
- KCNMA1 (potassium calcium-activated channel subfamily M alpha 1)
- PDGFRB (platelet derived growth factor receptor beta)
- PTK6 (protein tyrosine kinase 6)
- KCNN1 (potassium calcium-activated channel subfamily N member 1)
- GRK2 (G protein-coupled receptor kinase 2)
- TBC1D1 (TBC1 domain family member 1)
- MAPK3 (mitogen-activated protein kinase 3)
- PRKD1 (protein kinase D1)
- RPS6KB1 (ribosomal protein S6 kinase B1)
- ACO1 (aconitase 1)
- TFAP2A (transcription factor AP-2 alpha)
- KCNA3 (potassium voltage-gated channel subfamily A member 3)
- NPR1 (natriuretic peptide receptor 1)
- GRIA1 (glutamate ionotropic receptor AMPA type subunit 1)

Gene set: hek
